Organism: Homo sapiens
Source: miEAA, miRTarBase mature

microRNAs (84):
hsa-miR-1224-3p, hsa-miR-1228-3p, hsa-miR-1234-3p, hsa-miR-125a-3p, hsa-miR-150-5p, hsa-miR-194-3p, hsa-miR-197-3p, hsa-miR-216a-5p, hsa-miR-216b-5p, hsa-miR-24-3p, hsa-miR-25-5p, hsa-miR-2909, hsa-miR-31-5p, hsa-miR-3187-3p, hsa-miR-335-5p, hsa-miR-342-3p, hsa-miR-34b-3p, hsa-miR-3614-5p, hsa-miR-3663-5p, hsa-miR-371a-5p, hsa-miR-371b-5p, hsa-miR-372-5p, hsa-miR-373-5p, hsa-miR-377-5p, hsa-miR-378a-5p,
hsa-miR-3934-5p, hsa-miR-411-5p, hsa-miR-4278, hsa-miR-4284, hsa-miR-4330, hsa-miR-4435, hsa-miR-4436b-5p, hsa-miR-4446-5p, hsa-miR-4495, hsa-miR-4524a-3p, hsa-miR-4524b-3p, hsa-miR-455-3p, hsa-miR-4640-5p, hsa-miR-4688, hsa-miR-4695-5p, hsa-miR-4701-5p, hsa-miR-4726-5p, hsa-miR-4755-5p, hsa-miR-5006-3p, hsa-miR-5197-3p, hsa-miR-548a-3p, hsa-miR-548ar-3p, hsa-miR-548az-3p, hsa-miR-548e-3p, hsa-miR-548f-3p,
hsa-miR-548s, hsa-miR-564, hsa-miR-5694, hsa-miR-588, hsa-miR-589-3p, hsa-miR-6085, hsa-miR-6086, hsa-miR-6131, hsa-miR-616-5p, hsa-miR-623, hsa-miR-640, hsa-miR-6499-3p, hsa-miR-6500-3p, hsa-miR-6508-3p, hsa-miR-6509-3p, hsa-miR-6516-5p, hsa-miR-658, hsa-miR-665, hsa-miR-6743-5p, hsa-miR-6777-3p, hsa-miR-6778-3p, hsa-miR-6789-5p, hsa-miR-6790-3p, hsa-miR-6813-5p, hsa-miR-6821-3p,
hsa-miR-6823-5p, hsa-miR-6824-5p, hsa-miR-6832-3p, hsa-miR-6832-5p, hsa-miR-6840-3p, hsa-miR-6843-3p, hsa-miR-6848-3p, hsa-miR-7107-5p, hsa-miR-764

microRNA set: LIPG
